microRNA set: apical dendrite
Species: Homo sapiens
Database: miEAA, miRPathDB GO Cellular component mature

microRNAs (3):
hsa-miR-222-3p hsa-miR-23a-3p hsa-miR-23b-3p
